Factor: RERE (arginine-glutamic acid dipeptide repeats)
Species: Homo sapiens
Database: ChIP-Atlas target genes
Method: ChIP-seq peaks within 1 kb of the transcription start site, averaged over public experiments; at most 1,000 genes are listed

Genes ranked by mean peak score (1000):
NPAS4 MTRNR2L2 XKR7 MTRNR2L8 IQSEC3 OSBPL6 SLC45A4 HTR5A SAXO2 EFL1 CELSR3 RHBDD1 IRS1 FGA GLRA1 TRIM44 IL15RA L1CAM ARSB CCN2 HAL GLYATL1 DAGLB TRIB1 RAB37
SRI STX16 CHGB CPLX2 NEURL2 CTSA NRL DCAF11 SCRT1 PRRT1B CX3CL1 NHLRC1 AHCY RANBP3 CRLS1 BARHL1 EPHA10 PERCC1 NR0B2 WDR74 SNAP25 HPCAL1 EFNA1 RCL1 NME1-NME2
NME1 DCHS1 SLC7A6 TTI2 UGT2B10 NBR1 APOB STAT3 NUF2 DPY19L4 CPVL ABCC6 NTSR2 DUSP6 LHFPL5 NDUFS7 LOX KANSL3 FUT5 SRRM3 TRIM74 CDIP1 LRRC59 RGPD2 RGPD1
MC1R PGC HSF4 RPS7 TBX3 MOB4 KIAA0319L TBL1X CDK5RAP1 APOA1 VTN AGT TRIP4 BDH1 POLD3 GRB7 CYP7A1 ETV4 TMEM242 UTP14C TMEM9 PSMF1 FOXA2 PRMT5 STX18
HES1 PLEKHM3 RFC1 WASHC2C RABGGTA SARM1 C4BPB SP5 MSH5 F2 DLC1 MTF2 KCNK12 ITPK1 CHN2 AMBP SNRPB MYADM VNN3P SULT1A4 SULT1A3 NDUFAF5 ESF1 C4B_2 C4B
BHLHE40 NFE2L2 HNMT RNF213 HPCA NSFL1C MFF MAPK8IP2 USPL1 HMGB1 ANKS4B DDX1 LRRC37A3 AJUBA CYB5R4 UGT2A3 HAAO AGMAT TF IPO4 MED23 GLT8D1 HNRNPD CA5A KLF11
SLC25A36 GRAMD1A CSTF1 AURKA NFKBIA SCAND1 ZGPAT ARFRP1 SPATA2 SLC24A1 INTS14 DHCR7 RPL27 SERPINE1 HPR LOC110384692 C4A IRF9 CYP3A43 A2M NR1D1 H4C12 SORT1 SLC25A10 CWC25
BKGD APOA2 SLC7A6OS PRMT7 GTF3C3 GSTO1 SECISBP2L PTP4A1 HEATR5A DSP AKAP1 SAR1B GZF1 DCAF10 HPN ACSL5 HECTD1 F7 PEX3 G6PC3 ADAT2 SH2B1 PPM1H TCIRG1 PET117
KAT14 GLTPD2 PLXNB1 METTL9 CCL20 SLC26A1 KRTAP3-1 TTC3 MTHFD1L ESYT3 PKP4 NOL7 LGR5 MRPS18C HELQ MNAT1 DCP1A COMMD1 CCT4 CCNL1 C3orf86P SLC44A1 RTEL1 ARL6IP1 AMOTL2
SLC39A3 TANK POLDIP3 EEIG1 SEC14L4 NPPB ATRN RANBP2 AP3S2 IFT38 LMO7 HSD17B11 TTC39C RPL37 SORBS2 MDP1 FZD3 SIRT4 RPL31 NRSN1 MIA2 DHRS3 CPPED1 PRKCE NAT8
MRPL40 HIRA ANGPTL8 UGT2B4 TMEM181 APOM SYN3 TTC4 LTV1 CCDC88A PLAAT5 GORASP2 FABP1 PIM1 NEK2 SERPINA1 MARCHF7 SOX12 POLR2C KDM3A MRPS15 AIFM2 SSTR5 PTPRS PSMD3
POLR3E COPS7B C2 C8A FASTKD1 EIF4A3 ACSM1 NFAT5 VPS29 TIGD1 RAD9B HEMK2 EIF4E2 UGT2B11 BAIAP2 SERPINA11 NDUFAF1 RRN3 FRA10AC1 COX16 PUM2 PPARGC1A MTIF2 CCNP AAR2
SEC23A EAPP ZNF341 ZNF292 INTS12 GSTCD PSMD9 HPD GSR TM9SF1 LTBR FGL1 TMEM208 FBXL9P HSPE1-MOB4 HSPE1 HSPD1 SCFD1 NKD1 NGEF PCGF5 MAN2C1 RBMS1 NRSN2 KIF2A
TMEM41A MRPS31 GOSR1 BNIP1 YARS1 S100PBP BCAR3 ALKBH2 CLK1 ALG10 ZCCHC3 ALDH3A1 SEC62 RAB5IF TOB2 SLC51B SLC12A5 SELENOP BNIP3 SRARP CENPA BRF2 WDR45B LEMD3 ICAM1
MRPS23 LAMP1 IDH1 FOXQ1 FITM2 ZBTB45 JUNB CDK2AP1 CDC16 PIK3R3 PGRMC2 FAM133B SOS1 C12orf57 AHSG PMS2 ATAD2B AIMP2 DPP9 SMG8 LDLR DRAP1 C11orf68 ASGR2 ARHGAP24
FOXN3 EIF2D ATP7B ALG11 SNX5 SELENOH MMAA MGME1 ANAPC11 ALYREF SLC35A5 ATG3 STMN3 PDHB ZNF248 TMA16 STK25 PTPN4 NLRC4 KATNA1 G2E3 TM4SF5 GOT2 FUS DHRS4L2
ARHGAP45 RNASEH1 REPS1 PTK2B PHF8 PCK1 FOXP1 WASHC2A NEU4 FDX2 FAM186A DTD2 ZNF219 UTP3 TRIQK DYNLT2 SPRYD7 ORM1 MAZ ETV3 ERMARD UBE2Q1 RNF130 PLD6 NCOA3
MDC1 ZNF473 VRK3 FOXN2 TRIM50 RAD23B CBS WDR36 TTC31 NDUFA12 LRP10 JAML UNC80 SLBP SF3B6 RFFL FAM228B CCNC PIKFYVE DNAJC6 USP40 TNFRSF19 SVOP PARP2 CCDC59
AXIN2 KDM1A HK1 GINS3 DDX46 PFDN4 TSN SLC25A45 HBQ1 ACY1 ZER1 TEX10 OPA1 GREB1 E2F6 SURF6 SST FAM227B DTWD1 DSTYK ARPP19 DBI C2orf76 ANKRD36C ZCCHC7
DGKD BCL2L11 SLC25A12 MYDGF SERPINF1 NDUFAB1 MRPL44 MAT2A LAMTOR5 KPNB1 HDAC2 EPB41L4B WDR48 STARD9 SCN11A RAD50 ACOT2 ACOT1 ZMPSTE24 ZBTB4 PRICKLE4 POLR2A OGDHL FRS3 FAM162A
MIX23 LRIG1 ANKRD36 ZNF337 TSPAN10 TMEM101 POLE4 NPLOC4 PINX1 LONP2 HNRNPDL ENOPH1 ABCC11 ZFP1 WDFY1 VILL LOC112694756 EXOC2 COMMD2 TTI1 RPRD1B PGAM5 MET LRP2BP ANKRD37
TVP23B TGFBR2 TEFM TACO1 LARP1 IL1RN EPB41L2 DHDDS ZSCAN25 TOMM22 PTP4A2 DDX19A ACTR3 TEX14 SCGN RPS13 RHOH RAD51C PHF10 EFCAB13 XRN2 GPCPD1 FAM177A1 SPG11 SCAMP5
KIF16B BRMS1L ZNFX1 TOB1 POLR2J3 NAA20 DCLRE1C CLCC1 AARS2 SSUH2 SNX17 EIF2B4 SPAST SF3A2 PPP4R3B PLEKHJ1 GINS1 FBXL18 ERLIN1 FAM8A1 DEPP1 COQ9 CIAPIN1 ARID5B AGPS
USP54 SLC2A4RG RBM28 METTL21A EVI5 SMARCD2 MRPL3 KIFC3 VPS33A TTR SLC25A40 SGF29 PIWIL2 MTHFD1 MOGAT3 DBF4 SULT2A1 SLC30A6 SHF MRGPRX3 MLLT1 H4C3 TM9SF4 SRSF7 SCAP
FRG1 CCDC83 PHF3 POFUT3 CCDC107 SNAI1 SMC3 NDUFS3 KBTBD4 EPOP DCP1B TDRD7 RNF39 METTL2A ZFP91 MTERF1 MRM3 HEXIM1 GLOD4 APOF TRMT6 MCM8 EXOSC6 ESCO1 DKK1
VMA12 POLDIP2 NCOA2 LCAT CDC14B CCDC92B BIRC2 UBE2D3 SNF8 SEMA4G RIF1 LATS1 CISD2 CHRM4 ASNSD1 ASDURF IFT56 TRMT2A TMCO6 SEPTIN9 RANBP1 PAH OSGEPL1 LOC388282 CLIC1
ANKAR VGF TRNAU1AP SGTA RBM8A PLOD2 LCK CCR6 BPIFB2 AURKB ABHD12 ZNHIT3 USP37 PSMD7 MRPL53 LSM2 LONP1 COASY CNOT9 CATSPERD BPTF TAB1 PRKDC PCID2 MRPL27
MCM4 ITGB1 ILF3 FANCL EME1 CUL4A COPS7A CLN5 ANKRD1 ZKSCAN2 UBAP2 TUBGCP3 SLC35A3 NSA2 MRPL39 IRF2 GTF2H2C_2 GTF2H2 GSDMD GFM2 ALDOA TRUB2 SLC25A13 KCNAB2 COQ4
ZNG1B SMG1 SLC33A1 SCO1 RPL22L1 ROMO1 RBBP6 NUP62 NFS1 LDHA IL4I1 DNMT3A CDK4 CCAR2 ATF5 ASB6 ARL14EP ADPRM WDR11 RSAD1 POLR3G MRTFB MBLAC2 ID1 H4C2
GSTA4 GSE1 DUSP28 CYBA ARMH3 ANO10 ANKMY1 ABHD5 SNRPB2 PCMTD2 MAGOHB HPS5 GTF2H1 AIP RRP1B NR1H3 MKS1 HSF2BP GADD45A EIF2B3 CHMP3 ACP2 ACBD6 AATF TSSC4
TRMT61B TMEM248 TBC1D15 SRSF1 RPL10A PMVK LFNG HP EIF2B5 DNAJC11 CLCN7 CHAMP1 AURKAIP1 SEC22B NUS1 NPM1 LRRC58 HNF4A GTPBP10 TRA2B TNKS2 CYP51A1 ATP1B1 ABHD16A TUT1
SH3D19 RWDD1 RNF125 PALB2 NCBP2AS2 NCBP2 FGFR4 DCTN5 ASCC1 ANAPC16 ABCB6 YAP1 UCP2 THOC1 RIOK1 RAB4A PYGB PUS10 PRKRA PJVK PEX13 OXSM NGLY1 DNAH14 CAGE1
ZNF594 ZNF3 TRAPPC12 THUMPD1 SRP19 RBM18 POLR1H NOP9 MRRF ICE2 DRG2 DHX8 DHRS1 DDX18 BIRC6 RPS15A PHF20 MTHFD2 MBTPS1 HIBADH H3C3 FOXJ3 ECH1 DHRS2 CERS6
CDK5RAP3 UBR4 TPM3 RNF19A NANP MRPL1 ATF3 SCAF11 PPIL3 NIF3L1 M6PR KLRG1 FGG CEP350 ZFYVE27 SH3GL1 RLF GTF2H2C GNE DPP8 DEAF1 CCDC126 TUFM PSMG4 NOL11
NAGA FBXW2 ERCC5 DUS2 DDX28 CEP68 ZFP36L2 VARS2 UBOX5 TMEM116 SUPT7L SLC4A1AP SLC25A21 SLC17A2 PDRG1 PCNX4 PCCB NUP155 NOB1 GFPT1 GCFC2 FASTKD5 ERP29 EDEM2 DENND4A
AQR ZSCAN22 ZKSCAN8 PPP1R3C PCNA MAPK6 KHDRBS1 GOSR2 FEM1B EXOC3L4 ENOSF1 D2HGDH CALD1 ACAD9 ZNF740 PROC PRKCZ POC1A PAQR4 MRPL45 MLEC MINDY2 LDAH INTS5 CSAD
CHMP7 ZNF444 TRIM67 SNRPD1 SECISBP2 RNF138 RHOT2 RFC4 PANK2 NOP14 NFYC NBPF1 GRK4 GFOD1 FAM107B ERLIN2 COA7 ASPH TBC1D13 PRPF3 PHF12 NIBAN1 KAT6A H4C8 FBXO22
CRNKL1 CFAP61 BACC1 XYLB UGGT1 SNRPE RMDN2 POLR3D NDRG1 MYO9B MBIP IRF2BPL INHBE HAUS8 H4C11 FAM53C ZBED8L CDC25C BRAP ACAD10 ZC3H6 WDR70 RTN4 PPIG PKN2
PCCA PAFAH1B2 FBXO4 EPB41L5 CHPT1 ADPRS ZMYM1 UQCRC1 TRMU TDP2 SRP68 RPS20 RPL38 RNF43 RAD54L2 PHF1 NOP16 NAB2 HINT3 HIGD2A H4C15 H4C14 EEF2K CREBL2 ATIC
ACOT13 TXNIP TRAK2 TLE3 STRADB RBM12 PERP NAMPT MPHOSPH6 IDH3B GOPC FBXL17 CPNE1 CFAP20 CDKN2AIP C10orf88 BCL7C THADA TFRC SLX1B SLX1A PHLDA1 NR1H2 NFATC3 MST1
